Set: TUHR4TKB
Species: Homo sapiens
Database: Harmonizome dataset DepMap CRISPR Gene Dependency
Description: Renal Cell Carcinoma cell line (Cancer Dependency Map)
Link: https://depmap.org/portal/cell_line/ACH-000495
Set type: cell line
Association: gene-cell line associations by sensitivity of cell line to gene knockdown
Measurement: relative cell proliferation

Genes (298):
EPAS1, MKRN2OS, TNFSF10, TCERG1L, ZYG11B, ZNF862, STPG4, SLC8B1, SSR3, PARK7, CRYBB3, PLPBP, ACOT11, KLF6, INPP5E, YIPF7, ZNF223, FIG4, TOPAZ1, DCK, OR10G3, SNCAIP, VIL1, CAMKK1, GABRA6,
CNNM3, GBE1, AKIP1, BCL2L11, KLHDC4, RILPL2, ARNT, KLHL40, SLC7A8, NTNG1, IFNA6, TXNDC2, S100PBP, F10, GDF2, RAP1GAP2, DLG1, LYG1, PCDHGA9, ITGAE, HERC1, STXBP5L, ARK2N, IL23A, FAM13B,
TLCD3A, APEX2, FZD10, LRRC61, PCDHA11, FANCG, VNN2, TCAF1, TRARG1, CLCA4, PAPOLA, PAX8, RPL22L1, SAR1A, SLC67A2, UCMA, HCAR2, ALKBH8, ZNF607, DPY19L4, DLGAP5, MPHOSPH6, SMPD4, SPATA7, KIAA0586,
KRTAP5-5, CFAP65, PLG, ECPAS, NYNRIN, HPGD, NFIB, C2orf78, FZR1, CDON, DNAJB12, LOXL4, MINDY2, OR2L13, SLC9B2, NCOA2, FJX1, MAN2B2, SLCO1B1, EMC10, FAHD2A, PPIB, CDK2AP2, ZNF589, DENND2D,
RAD51B, DPYD, NMS, TIAL1, PCDHB3, ACOX2, POC1B, STRIP2, FADD, ASNS, RAP1A, PDE1A, RIF1, LUC7L2, OR6N1, KLF14, WHAMM, ZNF75A, ZNF213, LHFPL4, USP47, FANCD2, ZSWIM6, KRT222, SLC29A1,
ZMYM4, TAS2R16, NAA60, TCP11L2, DBN1, SLC37A2, LRRC63, SLC31A1, FSTL4, OR2T4, OR5L2, FUS, ABR, IDH3G, CLDN20, SLC23A2, ITM2C, TRPV1, ZNF106, ACSF3, ZFYVE1, OLFML1, CAV3, CBX3, CDH13,
GLT1D1, GFRA1, UBR7, CFAP251, FAAP24, CACHD1, SOCS1, PLEKHB2, STK31, FLACC1, ADRM1, FBLN1, CIMIP6, PTPN20, RTN4RL1, FOSL2, OR8A1, FN3K, GRIN3A, ZFR2, SURF4, FAM167B, NXPH1, MAP7D2, CHTF18,
NR1D1, CHCHD5, KIF15, IMPDH1, MEFV, ACD, TK1, ADGRA1, POLE4, FMO1, SCARB1, IMPG2, DSCC1, ST18, KIF2C, ERMARD, HCK, PTGER3, ADGRE2, SEMA4G, AARSD1, BMP6, DGKB, TMEM42, PCDHGA5,
ZDHHC16, GALNT18, ITGAX, HBP1, LIAT1, KLK8, ADGRF1, PAGR1, POLE3, FANCM, PPM1D, FDXACB1, FAAH, PIAS2, XKRX, CCDC170, MAPK3, SLC10A7, STEAP1B, COL4A4, LCN15, CD300A, C8A, PNPLA6, ATG9A,
OR10G9, SMTNL2, ELMO2, OR4K5, ZSCAN16, TBC1D26, HSD17B6, CIRSR, SIGLEC6, SH3D19, BBS7, ADGRB3, LMNA, B4GALT2, LCT, SETX, ATXN7L3, TLX3, STRC, POGZ, ZNF674, DGAT1, GABPB2, PRR32, OR4N5,
FANCE, AGO3, DNAJB4, HSD17B1, MAP3K19, ZNF425, SACS, OR4K2, CCS, MRGPRG, TAS2R38, NCOA4, E2F4, TACR2, GALNT15, C9orf72, GP6, IHO1, MROH1, ZFX, TMED3, ST3GAL5, MAB21L2, P2RY14, EID3,
LEO1, TMEM45B, TADA1, CDV3, RNASE9, USP1, CETN2, RIOK3, CCDC12, PSD, TGOLN2, NXPE4, CDHR4, ANKS3, FUT9, CD83, SAXO1, LRIF1, ZNF813, AQP10, DPH7, DRC1, GDPD5
